# lysosomal lumen pH elevation

Organism: Xenopus laevis
Source: Gene Ontology annotations
Aspect: biological process
Evidence codes: IEA electronic annotation

Any process that increases the pH of the lysosomal lumen, corresponding to a decrease in hydrogen ion concentration.

Genes annotated directly (2):
- slc7a11.L (solute carrier family 7 member 11 L homeolog): acts upstream of or within, IEA
- slc7a11.S (solute carrier family 7 member 11 S homeolog): acts upstream of or within, IEA

Identifier: GO:0035752
Synonyms: lysosome pH elevation
Parent terms: is a intracellular pH elevation
